Gene list: MP_BICUSPID_PULMONARY_VALVE
Species: Mus musculus
Database: MSigDB 2026.2.Mm, Mammalian Phenotype Ontology
Description: the presence of two cusps or leaflets in the pulmonary valve instead of three
Exact source: MP:0010527

Members (6):
B9d2, Ackr3, Hoxa3, Matr3, Sh3pxd2a, Wrn
